felbamate CTD 00002091
Homo sapiens, Enrichr library DSigDB

Set type: genes related to a drug: targets, kinase assay hits, perturbation signatures and literature links
Resource: http://tanlab.ucdenver.edu/DSigDB/DSigDBv1.0/

Genes (14):
- GABRB2 (gamma-aminobutyric acid type A receptor subunit beta2)
- GABRG2 (gamma-aminobutyric acid type A receptor subunit gamma2)
- GABRA1 (gamma-aminobutyric acid type A receptor subunit alpha1)
- CYP2D6 (cytochrome P450 family 2 subfamily D member 6 (gene/pseudogene))
- CYP2C19 (cytochrome P450 family 2 subfamily C member 19)
- GABRB3 (gamma-aminobutyric acid type A receptor subunit beta3)
- DRD1 (dopamine receptor D1)
- CYP2C9 (cytochrome P450 family 2 subfamily C member 9)
- GABRA2 (gamma-aminobutyric acid type A receptor subunit alpha2)
- GABRA4 (gamma-aminobutyric acid type A receptor subunit alpha4)
- CYP3A4 (cytochrome P450 family 3 subfamily A member 4)
- CYP1A2 (cytochrome P450 family 1 subfamily A member 2)
- GABRB1 (gamma-aminobutyric acid type A receptor subunit beta1)
- GABRA6 (gamma-aminobutyric acid type A receptor subunit alpha6)
